GO term: cysteine-type endopeptidase inhibitor activity involved in apoptotic process
Species: Sus scrofa
Database: Gene Ontology annotations
Description: Binds to and stops, prevents or reduces the activity of a cysteine-type endopeptidase involved in the apoptotic process.
Identifier: GO:0043027
Parent terms: is a cysteine-type endopeptidase regulator activity involved in apoptotic process
Aspect: molecular function
Evidence codes: IBA biological aspect of ancestor; IEA electronic annotation; ISS sequence or structural similarity

Genes annotated directly (3):
- BIRC5 (baculoviral IAP repeat containing 5): enables, ISS
- TNFAIP8 (TNF alpha induced protein 8): enables, IBA; IEA
- VIL1 (villin 1): enables, IEA; ISS

Genes annotated directly: enables, IEA (4):
- A0A287A923
- SERPINB9 (serpin family B member 9)
- PRDX5 (peroxiredoxin 5)
- GAS6 (growth arrest specific 6)

Genes annotated directly: enables, IBA (4):
A0A287BH83, BIRC2, LOC100622590, XIAP
